# Cancer cell, Undefined, Sarcoma

Organism: Mus musculus
Source: CellMarker 2.0
Tissue: Undefined
Condition: Sarcoma

Marker genes (8):
- Serging1: experiment (PMID 34618689)
- Meg3 (maternally expressed 3): experiment (PMID 34618689)
- Lsp: experiment (PMID 34618689)
- Mfap4 (microfibrillar-associated protein 4): experiment (PMID 34618689)
- Rbp1 (retinol binding protein 1, cellular): experiment (PMID 34618689)
- Ace (angiotensin I converting enzyme): experiment (PMID 34618689)
- Ccn2 (cellular communication network factor 2): reported as Ctgf; experiment (PMID 34618689)
- Aspn (asporin): experiment (PMID 34618689)

Cell Ontology: CL:0001064
Papers: Tumor-propagating side population cells are a dynamic subpopulation in undifferentiated pleomorphic sarcoma. JCI insight 2021 (PMID 34618689)
